human immunodeficiency virus infectious disease
Homo sapiens, Harmonizome dataset DISEASES Text-mining Gene-Disease Association Evidence Scores

A viral infectious disease that results_in destruction of immune system, leading to life-threatening opportunistic infections and cancers, has_material_basis_in Human immunodeficiency virus 1 or has_material_basis_in Human immunodeficiency virus 2, which are transmitted_by sexual contact, transmitted_by transfer of blood, semen, vaginal fluid, pre-ejaculate, or breast milk, transmitted_by congenital method, and transmitted_by contaminated needles. The virus infects helper T cells (CD4+ T cells) which are directly or indirectly destroyed, macrophages, and dendritic cells. The infection has_symptom diarrhea, has_symptom fatigue, has_symptom fever, has_symptom vaginal yeast infection, has_symptom headache, has_symptom mouth sores, has_symptom muscle aches, has_symptom sore throat, and has_symptom swollen lymph glands. (Human Disease Ontology, DOID_526)

Set type: disease
Association: gene-disease associations from automated text-mining of biomedical literature
Measurement: association by text-mining

Genes (683):
CD4, CCR5, CARTPT, ERVW-1, TAT, APOBEC3G, IL2, B2M, CD38, TNF, CCR2, ACTG1, CCL3, CXCL12, ACOT1, CD79A, TRIM5, AGPS, IFNA1, F8, HLA-B, CXCR4, CD209, FYB1, ALB,
CCR3, CACNA2D4, CSF2, ERAS, CCL3L1, IL7R, B3GAT1, ATAD2, IL6, IL1B, CCNT1, HLA-C, SRY, TRIM37, CD27, IL7, KIR3DL1, SRSF1, CD69, HLA-A, CCL4, BST2, KIR2DL2, AGAP3, PRF1,
EXTL3, CD34, CD68, FASLG, IL10, HCK, CCR7, ADA, CDK9, IL2RA, PDE6D, PSIP1, CD40LG, PDLIM7, CCL5, CXCL10, SAMHD1, IL4, CCL2, MAPK1, IVD, CD40, CCL13, DHFR, NCAM1,
CYP3A4, RALA, CYP2B6, ALPG, ALPP, ALPL, GPR15, LCK, CCL4L1, CLEC4M, CX3CR1, CRP, PER1, CD19, CCL4L2, TOX4, PPIA, FOXP3, CD80, IDO1, DCK, DHPS, ICAM1, HLA-E, IFNG,
CMKLR2, ICAM3, F9, IL15, TGFB1, IGHV3-9, PPIG, GOT2, ABCB1, BCL6, GOT1, NACA, VIL1, GZMB, KLRB1, CXCR5, CCR8, CCR1, CD86, CXCR6, SLPI, TFRC, TSG101, GYPC, KLRC1,
TLR7, LAMP1, PAK2, POMC, ITGAL, CR1, CD276, TLR2, CD160, TP53, CXCL9, KLRF1, IL1A, RNASEH2A, DDN, LTA, ACSM4, CARD17P, TNFSF10, IFNA2, CD8A, APOBEC3H, CYP51A1, CTLA4, NELFCD,
IARS1, IL31RA, CXCR3, CD83, IGF1, PRRC2A, MID2, OR4F29, CDCP2, TNFRSF1A, INS, PTPRC, ITGAM, FTH1, AHR, VCAM1, CXCL8, EED, FTL, HEXIM1, PROS1, FBL, TLR9, KNTC1, EPO,
KLRD1, FCGR1A, MPIG6B, DCT, BEGAIN, PER2, NCR1, CD5, IGLV3-19, TLR4, CUL5, CSF3, POLR1H, CDA, FGF2, SELENOS, OAT, SELL, IFNL3, IL3, CPZ, FBLL1, CCL8, FN1, IL16,
TF, CCL19, WARS1, GPX1, CCR4, CD28, CD163, GZMA, CAMKV, GPX4, SST, GLB1, DDI1, IRF1, CASP3, EZR, LTF, NUCLEOLIN, GPX5, CD7, CD8B, HLA-G, NUP153, DTYMK, CCR6,
KLRK1, CR2, RFPL3, HLA-DRB1, STAT1, FCGR3A, LAG3, ISG20, TLR8, MRC1, AICDA, LRRC23, LEP, NT5C, EBF1, ANXA5, NGF, GC, SRC, PARD3B, LYZ, FYN, CST3, RGMA, MX1,
DUT, SOD2, METTL9, TNFRSF1B, APLNR, VWF, PACS1, NDUFS7, FBXO32, GTF2A2, CYLC1, VIP, CD244, FICD, NDUFS3, HBE1, NR3C1, MED12, SH2D1A, ACKR1, IL2RG, IL18, ACOT8, KLRC2, MRAP,
CAT, CASP8, CD44, ACCS, NDUFS4, IRF3, CXCR2, BCL2L1, CXCR1, KIR3DL2, PNP, MGAM, GFAP, IRF7, TXN, TRAC, PDPN, ALLC, GNLY, ZNF175, OR10K2, F3, FGD1, SKAP2, TNPO3,
IFNB1, EOMES, PAK1, FLNA, CDR1, PER3, SELE, NT5E, ART5, DNAJC28, RSPO1, APOBEC3B, TAC1, STAT3, CCL7, CCNK, LAX1, TMEM11, KHDRBS1, CTSC, CARD9, IL1RN, BAX, NFKBIA, MBP,
TMSB10, BSN, RAG2, A4GALT, HBA2, IRF6, CX3CL1, GPR160, TSNAX, THY1, IGHV4-39, ECI2, RNF39, PPP1R11, S100A9, TIA1, RPAIN, FCGR2C, NFAT5, PKN1, CD70, APOB, UGT1A1, ACE, APOA1,
TM9SF2, C6orf120, NDUFB9, CCL21, SCARB2, PIGN, EIF3F, HSPD1, CWC25, DCPS, ARRB1, CDCA2, GSTA2, EXOC3, HP, NDUFA6, PCSK7, OPRM1, MYD88, KIR2DL1, FKBP9, DPP4, F2, HPR, MANEA,
GSTA1, FKBP7, TBCE, LILRB1, TSPO, MTCH2, REL, HEXIM2, LY6G6C, CXCL13, HBA1, FKBP3, GET3, ARL14, GSTA3, SERPINA7, PRSS21, IL10RA, GSTA4, IFNGR1, L3MBTL1, RNF19B, ACOT7, PCF11, TACR1,
FKBP6, CD58, CD2, HLA-DRB4, CD36, TADA1, GPAT3, CYP2C9, CYP2C19, DECR1, HDAC9, FCGR2A, AKT1, RPIA, ITGA4, JUN, SCARB1, CD93, SH3BP5, NLN, DCLRE1C, CD1C, AJAP1, GNG8, UGT1A6,
SIX2, FCRL6, COG2, WNT10A, XPO1, TFCP2, SLC25A18, MOGS, GSS, ADK, PRIMA1, PRKCD, FKBP4, PDIA3, REV3L, CD22, CRH, PDGFB, UNG, GGT1, EPS15, IL21, SPIN2B, GPANK1, MSTN,
PIDD1, ALOX5, SEPTIN7, PPT1, METTL13, APOBEC3D, ITGB3, RIGI, VPS13D, NME3, FOXG1, SERPINB3, SPIN2A, TYMS, SLC22A2, APOL1, HAVCR2, STAT5A, HES4, DAXX, RNASE1, ABCC4, CD74, DPT, FBLIM1,
IL13, CDR2, HLA-DMA, CLEC4C, ACP3, BDNF, CDC42, MRPS7, IRAK4, SP8, MMP9, CD247, GART, RFXANK, TNFSF13B, CREB1, ARL5C, IGFBP3, NPS, PSORS1C1, DCLK3, MCM8, FKBP5, GHRH, GATC,
CDC37L1, C4A, CST4, TK1, DEFB127, FLT1, SULT2A1, FKBP2, OXGR1, SMUG1, UCKL1, TBX21, TJP1, MAP2, MRGPRE, KDR, CYP2A6, ISYNA1, CENPV, BMPR2, APOLD1, DNTT, UCK1, CYP11B1, CTSB,
CD81, ACTB, WDFY2, POLG, IL17A, FCAR, EEF1AKMT2, CADM1, S100B, TTR, MMP2, GRAP2, PTH, IL12B, COLEC12, TLR3, PSMB11, LRPAP1, CALB1, GNB1, CCRL2, APOBEC3A, DOHH, WFDC1, LAMP3,
TP63, IL22, SELP, GLS, ISG15, MMP23B, NADK, TTC34, DNAH8, RBPMS, SHBG, PCLAF, SFTPD, LARGE1, SUPT6H, HVCN1, PHB2, FPR1, CD55, VDR, GSR, MGAT4C, FUT4, IFNA21, STAT2,
ACRV1, TRIM22, GLS2, DEFB4A, MIB2, SERPIND1, TNKS, RNASEL, SLC35A2, UCK2, PTN, IL4R, GPN2, CACTIN, CD320, SP1, LBP, CBARP, FKBP10, ENTPD1, GCNT4, DGCR8, IFNA17, SERPINC1, TNFSF9,
APOE, THPO, NBPF15, GABRD, HDAC1, CCL14, NME4, LYN, VPS25, MGP, ANOS1, TBC1D23, H2BC26, RAB7A, H2BC18, CD63, CRNN, JAK1, OR6B2, LRRC32, MAPK14, H2BC5, H2BC9, H2BC1, SLC47A1,
GAPDH, GBP4, HEY2, ARL6IP5, YY1, PRIM1, NBPF9, C20orf144, ASPRV1, CCL20, CLEC10A, OMA1, H2BC7, PRKN, H2BC4, TGFBRAP1, CTRL, CYP1A2, SPSB1, KAT2B, TREX1, GUSB, SUMF2, GCNT1, PTMS,
MARS1, PGM5, PSMA7, GH2, CTSD, INVS, IGHG4, RNF125, SH3BP2, RETREG1, BORA, SEMA6C, UPP1, PDCD7, TUB, REN, BZW1, NMT1, SDF2, TBCA, MXD4, GNG12, TOX, HS3ST3B1, CYB5B,
ARHGAP44, ACOD1, PARD6B, GPI, ATG16L2, CHMP2A, RING1, MMP11
